rhythmic behavior (GO:0007622)
Drosophila melanogaster, FlyEnrichr library GO Biological Process GeneRIF Predicted zscore

Set type: genes predicted for the term from their co-expression with genes already linked to it

Genes (37):
- Ada2a (transcriptional Adaptor 2a)
- CarT (Carcinine transporter)
- CG3632 (uncharacterized protein)
- ck (crinkled)
- cno (canoe)
- crb (crumbs)
- Culd (CUB and LDLa domain)
- DAAM (Dishevelled Associated Activator of Morphogenesis)
- Dab (Disabled)
- DIP2 (DISCO Interacting Protein 2)
- disp (dispatched)
- egg (eggless)
- enok (enoki mushroom)
- gig (gigas)
- Hcs (Holocarboxylase synthetase)
- Ipk1 (Inositol phosphate kinase 1)
- lap (like-AP180)
- Lrrk (Leucine-rich repeat kinase)
- MED24 (Mediator complex subunit 24)
- Mhcl (Myosin heavy chain-like)
- ninaB (neither inactivation nor afterpotential B)
- Pcf11 (Pcf11 cleavage and polyadenylation factor subunit)
- Pi4KIIIalpha (Phosphatidylinositol 4-kinase III alpha)
- Pkn (Protein kinase N)
- Pph13 (PvuII-PstI homology 13)
- psq (pipsqueak)
- pyd (polychaetoid)
- sdk (sidekick)
- Sfmbt (Scm-related gene containing four mbt domains)
- Sik2 (Salt-inducible kinase 2)
- Spt6 (Spt6)
- stops (slow termination of phototransduction)
- Tak1 (TGF-beta activated kinase 1)
- tay (tay bridge)
- Tnks (tankyrase)
- wit (wishful thinking)
- wnd (wallenda)
